Organism: Homo sapiens
Source: Gene Ontology annotations
Aspect: molecular function
Evidence codes: EXP inferred from experiment; IEA electronic annotation

Genes annotated directly (1):
- SORD (sorbitol dehydrogenase): enables, EXP PMID:3365415; IEA

GO term: D-xylulose reductase activity
Catalysis of the reaction: NAD+ + xylitol = D-xylulose + H+ + NADH.
Identifier: GO:0046526
Synonyms: xylitol dehydrogenase activity
Parent terms: is a oxidoreductase activity, acting on the CH-OH group of donors, NAD or NADP as acceptor; is a hexitol dehydrogenase activity
